# negative regulation of non-canonical NF-kappaB signal transduction

Organism: Macaca mulatta
Source: Gene Ontology annotations
Aspect: biological process
Evidence codes: IBA biological aspect of ancestor; IEA electronic annotation

Any process that stops, prevents or reduces the frequency, rate or extent of non-canonical NF-kappaB signaling cascade.

Genes annotated directly (3):
- NLRP12 (NLR family pyrin domain containing 12): involved in, IEA; IBA
- NLRP3 (NLR family pyrin domain containing 3): involved in, IBA
- UACA (uveal autoantigen with coiled-coil domains and ankyrin repeats): involved in, IBA

Genes annotated directly: involved in, IEA (26):
- FOXJ1 (forkhead box J1)
- ADGRG3 (adhesion G protein-coupled receptor G3)
- DAB2IP (DAB2 interacting protein)
- PPM1A (protein phosphatase, Mg2+/Mn2+ dependent 1A)
- CYLD (CYLD lysine 63 deubiquitinase)
- NLRP2 (NLR family pyrin domain containing 2)
- TRAF1 (TNF receptor associated factor 1)
- CCN3 (cellular communication network factor 3)
- NMI (N-myc and STAT interactor)
- FBXW11 (F-box and WD repeat domain containing 11)
- DDX3X (DEAD-box helicase 3 X-linked)
- ZC3H12A (zinc finger CCCH-type containing 12A)
- ADIPOR1 (adiponectin receptor 1)
- RELA (RELA proto-oncogene, NF-kB subunit)
- SPI1 (Spi-1 proto-oncogene)
- BCL3 (BCL3 transcription coactivator)
- NFKBIA (NFKB inhibitor alpha)
- TRIM60 (tripartite motif containing 60)
- IFI35 (interferon induced protein 35)
- MKRN2 (makorin ring finger protein 2)
- TRIM15 (tripartite motif containing 15)
- C1QTNF3 (C1q and TNF related 3)
- PPM1B (protein phosphatase, Mg2+/Mn2+ dependent 1B)
- PYDC2 (pyrin domain containing 2)
- NLRC3 (NLR family CARD domain containing 3)
- HDAC7 (histone deacetylase 7)

Identifier: GO:1901223
Synonyms: down regulation of NIK/NF-kappaB cascade; down regulation of non-canonical NF-KB signaling; down regulation of noncanonical NF-kappaB signaling; down regulation of noncanonical nuclear factor kappaB (NF-kappaB) pathway; down-regulation of NIK/NF-kappaB cascade; down-regulation of non-canonical NF-KB signaling
Parent terms: is a regulation of non-canonical NF-kappaB signal transduction; is a negative regulation of intracellular signal transduction
Regulates: negatively regulates non-canonical NF-kappaB signal transduction
